Organism: Homo sapiens
Source: ChEA3 tissue library, heart
Content: genes co-expressed with the factor in samples of this tissue

Co-expressed genes (300):
SOS2, ZMYND11, MFN1, ABCD3, SLC30A9, RABEP1, DDHD2, USP16, KATNAL1, VPS36, ENPP4, KIAA0232, OPA1, FBXO3, XK, GFM1, MAP4K3, TRAPPC8, PSME4, TENT2, RNF19A, BIVM, MSANTD4, PIK3R1, ATE1,
TRUB1, FASTKD2, PDE7A, MTUS1, SETD3, SLC25A46, CBR4, GTPBP10, RANBP6, B3GLCT, DPP8, HERC3, ZNF41, NUBPL, ALS2, TSTD2, UBR2, MTM1, COG3, GNPDA2, VPS45, ZMYM6, TDRD3, ZFAND4, USP46,
IPO8, ZNF559, PCGF5, HBS1L, ZNF25, TCAIM, DCTN4, MAPDA, ECPAS, KTN1, SPIRE1, RIC8B, STRN3, BTRC, UBR3, RMDN1, ZNF224, SLC25A36, TBC1D4, NAPG, TARS3, NHLRC2, IPO7, KCND3, ARMC8,
UBE4A, TOMM70, EIF2A, ZNF510, HSDL2, FEM1C, TRMT2B, C8orf88, MTIF2, EXOC8, AGO4, CLK4, TRMT1L, DYRK1A, PLEKHF2, USO1, OTUD6B, USP25, ZYG11B, ZNF615, DNAJC24, ZNF181, NT5C3A, UBA3, FASTKD1,
GNPAT, HEATR5B, FBXL3, VLDLR, KPNA4, PPP2R5C, RAD17, OXR1, ZNF234, AP5M1, MIOS, GCFC2, CDC27, LRPPRC, PEX13, IBTK, CHIC1, MTMR9, KAT2B, HCFC2, TMEM170B, TRPM7, ACSS3, PEX3, FPGT,
ARFGEF2, FSD1L, MKLN1, ZNF619, PLD1, LYRM2, VWA8, LYRM7, PCYT1A, TMX4, TMLHE, SECISBP2L, KCTD9, VPS13D, SETDB2, WWP1, EXOC6B, GPHN, EPC2, PPFIBP1, UCHL5, VPS8, FCHSD2, SPG11, TMEM245,
PPP1CB, SEPSECS, ZNF461, USP38, TMEM38B, UBR1, RBM18, ALKBH8, EPM2AIP1, FNIP1, ZNF432, CSDE1, HECTD1, QRSL1, CLPX, SLK, ZNF780B, MITF, PJA2, SLAIN2, OSBPL1A, ORC2, ATAD1, USP31, KIF5B,
EFHC2, PEX11A, ZFP91, CAPN7, FCHO2, PTPRM, MMGT1, SLC25A12, CCSER2, STYX, SCO1, DNAJA2, RWDD3, FAM13B, LMBRD2, PNPLA8, ANK2, CUL4A, KLHDC10, RNF115, ZC3H12C, FAM114A2, PRKAR1A, ZFP3, YTHDC2,
GCLC, KIFBP, LIN7A, CEP44, FAM76A, SGCB, RAVER2, MPP7, ZHX1, DIS3L, RBL2, ZNF304, ZNF17, RCOR3, ZNF233, AFG1L, MTMR10, UFSP2, ARL14EP, STAM2, ODR4, FBXO28, TUBE1, INTS8, AC013461.1,
ABCA5, ACADSB, EXOG, TIGD7, NDUFS1, PIK3CA, CALCOCO2, TMEM67, RCAN2, PPP2R3A, MTMR6, MIA3, SGCD, MRPL50, ZNF542P, PPP3CB, SLC35F5, MTRF1, MMUT, LNPEP, FAABTP, VAMP4, GPR155, ACOT9, MAP3K2,
ATG14, SNX13, WDR47, ARMC2, MICU2, PDLIM5, PHF10, PLCL1, ZNF12, SUPV3L1, TAF9B, MFSD6, NEK7, VEZF1, SFMBT1, SNX4, SLC1A3, NBN, RP11-835E18.4, LYSMD3, GID4, APPL1, TRPC1, PLCXD3, CBLL1,
BCKDHB, FASTKD5, NIBAN1, NNT, CCDC186, PPARA, METAP1, TTC21B, DLAT, EFCAB14, LIG4, PPP2R5A, HSD17B4, GUF1, RASAL2, NAA30, ZDHHC17, TFDP2, GZF1, C6orf89, RBAK, ZFYVE16, RNF180, ST3GAL1, KMT5B

Transcription factor: ZNF189 (zinc finger protein 189)
